ZNF718 (zinc finger protein 718)
Homo sapiens, ChEA3 tissue library, adipose

Content: genes co-expressed with the factor in samples of this tissue

Co-expressed genes (299):
RP11-506B6.7 BMS1P2 BMS1P4 OR2A1 KCNJ13 AC092835.2 PDPK2P SUGT1P3 PARGP1 CD99P1 RP11-23J9.7 LINC00674 BMS1P22 RP11-100G15.12 CCDC196 BMS1P17 CPSF1P1 RPL13P6 RPS10P14 RP11-697N18.3 RPL23AP11 RP11-403I13.4 CCDC150P1 ENPP7P1 SMURF2P1
RP11-330M2.4 ENPP7P4 SERPINA15P GJA9 RP11-885B4.2 RP11-686G8.1 CEP164P1 GPR79P RP11-1223D19.1 YTHDF3 OR52H2P RP11-119D9.4 RPL23AP34 CTD-2666L21.1 AC130709.1 RPL23AP53 RPL23AP18 KRT18P60 TAS2R12P EEF1DP7 CTD-2547E10.6 RPL23AP64 RP11-508N22.9 PRSS51 SRP54-AS1
AC000095.12 SPINK7 SYT16 GLUD1P2 RRN3P2 RP11-613H2.1 UBE2L2 AC004381.8 CTD-2313N18.7 RP11-848P1.9 RP11-433C9.3 RP11-15B24.3 BP-2171C21.2 RP11-55J15.2 PFN1P4 ALG1L2 RP11-848G14.2 CDH9 CYP4A27P PTCHD3P1 CTXN2 RP11-84A14.6 RAB40AL PFN1P3 OR2A4
RP11-6B6.3 ANKRD18CP RP11-404P21.9 CTD-2285G11.1 AC009120.3 INHCAP SPTLC1P1 MRPL35P3 CYP4A26P DPPA2P4 GRM5 AF011889.5 TUNAR DEFB109B RP11-382B18.5 ANTXRLP1 ALPI RP4-614O4.11 ZP3RP RPS21P4 RP11-343C2.7 SERTAD4BP CEACAM20 C3orf85 CLVS2
UGT2B17 CTC-295J13.3 RP11-403I13.9 DUXAP9 RP11-123K3.4 HNRNPA1P7 SERTM2 COX7BP2 CPLX3 PPP1R2P1 TRGV1 PGBD4P3 FAM25A OR6F1 HCG22 LRRC7 SLC39A12 ZC3H10 AC005779.2 RP3-465N24.5 GLUD1P6 STRIP1 ALPP CTD-2207L17.1 RP11-815J4.6
RP11-43F13.1 RP11-741G21.1 CASP8AP2 LGALS9DP RP11-303G3.6 CTNNA2 AF001550.9 AP005242.1 XX-FW81066F1.2 KRTAP5-2 KCNK4 RFPL1 PDE4DIPP4 ZNF705A RP11-343C2.9 DUXAP8 DEFB109A RP11-672F9.1 RP11-77K12.5 RP11-157L3.6 RP11-407P15.1 CALML3 CSNK1G1 ARSLP1 RP13-210D15.4
RP11-586K12.13 RP3-391O22.3 SIGLEC22P RP1-37E16.12 MGAM2 DDN FSTL5 CCDC175 LCT AC129778.2 RNY4P13 SI HMGN2P35 MRPL42P4 ZCCHC12 RP11-402G3.3 NBPF5P HSFY2 PTP4A1P6 RP11-454P7.3 RP13-210D15.9 DASS-23B5.1 PFN1P6 RP11-474N8.9 PARP4P3
HMGN2P38 CA7 ENPP7P3 MRPS31P4 RP11-231C14.6 H3P4 FUT4 AC016582.2 PPP1R2 RP11-262H14.11 AGAP13P TMEM238L ANOS2P APOA4 SCAMP1 MIPEPP3 RP11-401E9.3 RP11-23J9.6 RP11-193F5.4 RP11-458D21.5 RP4-533D7.3 UBE2Q2P6 ANKRD62P1 RSU1P2 KRT18P12
RP11-74C1.2 ADAM20P1 AC144568.4 AC007272.3 FAM3D CSPG4P5 RP11-402G3.5 GLYCAM1 KRT18P7 FAM91A3P RP5-937E21.8 RP11-145E5.5 ADAM21 RPSAP41 EEF1DP2 FAM91A1 HMGN2P27 CHRM1 BRINP3 TPTE2P5 RP11-392E22.5 KCNJ4 RP11-1223D19.2 GLUD1P3 TRIM26BP
RP11-307N16.6 ACSM4 GNRHR CCDC192 RP11-505K9.4 ANKFN1 RP11-184J23.2 AC007389.1 AC092798.2 CFAP47 CLCA4 IFITM4P SNX18P26 RP11-605P22.1 FAM25BP ZNF267 PKD2L2 ST3GAL1P1 NDP RSU1P3 CDX1 GIMD1 LY6D BMS1P7 AC025263.3
RPS10P28 ZNF839P1 RP11-553K23.2 RPL7P42 RP11-113C12.4 CC2D2B UBXN8 RP11-295P9.13 RP11-96L14.7 WASHC2FP RNASE7 UPK1A TDH ATE1OSP ANKRD18A ZNF705EP RP11-157F24.1 AC007228.8 AKR1C8 CSPG4P10 UGT2B7 SMIM2 RP11-119J18.1 DEFB131A MS4A15
GCSHP3 RP11-425L10.1 PTMAP4 ACSM5P1 RP11-346M5.1 STPG4 ACMSD NR2E3 SEPTIN14P19 RP11-111F5.5 SPDYE18 CKS1BP7 CSPG4P11 RP11-206L10.8 TRIM31 AC007283.4 PDXDC2P LA16C-60H5.7 AC007875.2 AC093642.5 RP11-64D22.5 TMEM191B R3HDML NUS1P2
